# IKZF5

Organism: Homo sapiens
Source: miEAA, NPInter mature

microRNAs (40):
hsa-miR-1271-3p, hsa-miR-1323, hsa-miR-144-3p, hsa-miR-146a-3p, hsa-miR-151a-3p, hsa-miR-154-3p, hsa-miR-181b-3p, hsa-miR-199a-5p, hsa-miR-199b-5p, hsa-miR-202-3p, hsa-miR-216a-3p, hsa-miR-217-5p, hsa-miR-221-3p, hsa-miR-27b-3p, hsa-miR-30b-3p, hsa-miR-30d-3p, hsa-miR-30e-3p, hsa-miR-3120-3p, hsa-miR-340-5p, hsa-miR-363-5p, hsa-miR-376a-3p, hsa-miR-376b-3p, hsa-miR-410-3p, hsa-miR-4262, hsa-miR-487a-3p,
hsa-miR-493-5p, hsa-miR-497-3p, hsa-miR-499a-3p, hsa-miR-539-3p, hsa-miR-543, hsa-miR-545-3p, hsa-miR-548o-3p, hsa-miR-548p, hsa-miR-582-3p, hsa-miR-628-3p, hsa-miR-668-3p, hsa-miR-670-5p, hsa-miR-7-2-3p, hsa-miR-7153-5p, hsa-miR-96-5p
